GOCC_CYTOPLASMIC_LATTICE
Mus musculus, MSigDB 2026.2.Mm, GO cellular component

cytoplasmic lattice

Exact source: GO:0140095

Members (5):
Khdc3, Nlrp5, Ooep, Padi6, Tle6
